Transcription factor: LCOR (ligand dependent nuclear receptor corepressor)
Species: Homo sapiens
Database: ChEA3 tissue library, adipose
Content: genes co-expressed with the factor in samples of this tissue

Co-expressed genes (300):
ARIH1 TNRC6B ZNF891 MYO9A GDAP2 RICTOR NAALADL2 MMS22L ZBTB20 ZNF462 HOOK3 STXBP4 ATXN7 PATJ PHIP INTS6 MGA PLEKHA3 TTBK2 NHLRC2 AFG2A KAT7 FOXP2 RGS9 PDZD8
RAD54L2 EML6 ZNF546 TET2 AC092881.1 EFCAB11 POU2F1 CEP97 PIAS2 ACSF3 ZNF652 ACVR2A VDAC1P8 ZNF141 ZNF286B PCDH9 LCLAT1 ZNF562 ZNF268 HACE1 CCDC180 CNTLN ZNF426 TMEM33 ZNF876P
LRP2BP SRGAP1 ACVR2B NUTM2B TSC22D2 CEP43 AC000367.1 FILIP1 CNNM2 GANC SPECC1 RBBP5 SUZ12P1 RP11-174O3.3 KAT6A PIGR ZNF506 AP002962.1 ZNF483 GPR157 KCNMB1 FBXO24 AC002429.5 ZNF808 HDAC9
TULP4 WDFY3 ZNF200 PCSK6 LIPG AAK1 DENND4A RBM41 GRIN2A GPATCH2L GSTO2 ZNF568 OTUD7B ZNF333 DSTYK TRIM38 MEGF11 ATP6V0A2 ERCC4 GPATCH2 ZBTB8B ZNF70 HMBOX1 SENP5 RNF168
CTDSPL2 SCYL3 NIN ZNF527 GDPGP1 DR1 ICA1L NT5DC3 ANKRD20A19P SLITRK5 TBR1 CHST12 IBA57 RSRC1 SPATA17 PGBD4 KIN SLC30A7 ZNF836 MAFF ZNF100 PXMP4 SYCP3 ALG14 RREB1
CDKL5 SNX27 ZSWIM1 SAG SLC41A2 TTC7B MTO1 ATAD5 MYO15A COL19A1 AP4S1 TRIM72 PPIAL4G GPR83 BIRC6 RAD52 PRDM1 ZNF26 ARHGEF12 HAUS5 HINFP ASAP1 SUCLG2P4 ERCC6L2 SLC1A6
STK31 ZBTB25 SFI1 CCR4 AQR MTTP EFCAB3 HYCC2 SMG1P7 PTCH1 LINC00431 PUS7L IFT88 USP49 KLHL8 DIP2C-AS1 GRM3 CEP41 MARVELD3 KCNJ15 TRMT9B CACNB4 PARD6B WDR36 SAMD12
SMG1 LLNLF-187D8.1 RSKR CEP152 ARHGAP28 ANK3 ACSL6 BROX MALT1 SLC15A1 ZNF407 PDZD7 LRRC37A ZNF66 CDKL1 ZNF284 RP11-38O23.4 EPC1 SYT12 ENTPD1 DCLRE1C ZNF578 IREB2 ZC3H4 XKR4
FANCD2 STRIP2 RP11-147I3.1 LRRC69 THADA BRWD1 GINS4 MMACHC ANKRD20A3P RP11-44F14.1 DCUN1D3 ZNF121 ATRX NCALD TTLL5 RP11-124L9.2 ZNF570 SLX4IP CARMIL1 WDR43 DNMT3A DNASE1 EFNA5 ZNF800 VPS13A
MS4A10 STAG2 BTBD9 WDR31 RP11-229P13.2 SLC25A45 ZNF442 ZEB2 PCDHB1 RRN3P3 MOGAT3 TNFRSF13C PRRC2C RIC3 SP110 STK4 PRR14L SRGAP2B ZNF557 MARVELD2 MON1B AVL9 PIK3C3 CEP350 UBR1
SHOX PPIL6 BCORP1 METTL2A CTD-2062F14.2 NBEA HLA-DQA1 CTCFL EXOSC6 RAD51C TAB3 MIMS1 RIPPLY3 TBC1D7 ADNP KDM5A HOMER2 ZNF678 SNX22 PXYLP1 TMEM144 C16orf54 FAM234B CACNA1A CDH7
KCNJ3 ALG10 CACNB2 VRK3 KLRD1 BAZ2B PHC3 RP11-484L7.1 GEMIN6 MIA2 IGFL4 EFR3B AGO1 BCDIN3D MAP3K1 LRRC74B PRKN MAGI2 FOXP1 RNF152 CD47 RAB21 NPFFR1 ZNF573 ZNF280B
